Transcription factor: EOMES (eomesodermin)
Organism: Homo sapiens
Source: UniBind robust binding sites (part 2 of 2)
Method: ChIP-seq peaks with a well-placed motif match, within 1000 bases of a transcription start site; from most of the collection's experiments

Genes with a site, most supported first, continued:
AC125603.3, AC125603.1, AC131159.1, HSPB8, ENSG00000256311, BICDL1, RPLP0, PXN-AS1, RNU4-2, ENSG00000239881, DYNLL1, SRSF9, SPPL3, ENSG00000286493, C12orf43, P2RX4, ANAPC5, KDM2B, ENSG00000256742, ENSG00000286586, SBNO1-AS1, RILPL2, TMED2, CCDC92, AC068790.6,
UBC, MIR5188, LINC02359, ENSG00000256128, LINC02372, AC079949.2, AC117373.2, RIMBP2, EP400P1, PXMP2, POLE, ENSG00000256632, ZNF84, ZNF268, PPIAP27, MTCO3P2, WASF3, RNU6-53P, USPL1, HMGB1, N4BP2L2, NBEA, MAB21L1, LINC00445, CCDC169,
CCDC169-SOHLH2, RFXAP, RNU6-56P, KBTBD7, RNU6-74P, ENSG00000289852, LINC01198, SUCLA2-AS1, LPAR6, CDADC1, ENSG00000288743, CAB39L, EBPL, RN7SL413P, ENSG00000279677, PCDH17, AL159156.1, ENSG00000290963, AL158038.1, LINC00348, AL137781.1, SPRY2, SLITRK6, AL160159.1, LINC00391,
ENSG00000287635, ENSG00000289887, RN7SKP9, CLYBL, ZIC5, AL355338.1, NALCN-AS1, LOC101927712, ING1, ENSG00000235280, ENSG00000289354, GRK1, CHAMP1, OR11H6, TTC5, AL356019.1, TEP1, PNP, RNASE9, ZNF219, ENSG00000256221, TRAJ50, TRAJ49, ENSG00000279656, CIROP,
JPH4, CHMP4A, ENSG00000254692, GMPR2, NEDD8, NEDD8-MDP1, NFATC4, GZMH, ENSG00000257179, ENSG00000257503, SCFD1, AP4S1, STRN3, RNU6-1261P, SRP54, ENSG00000258704, PPP2R3C, PRORP, ENSG00000258790, NFKBIA, NKX2-1, ENSG00000253563, AL121790.2, ENSG00000289903, LOC100533628,
ENSG00000258406, KLHL28, TOGARAM1, ENSG00000258746, LINC02303, POLE2, NEMF, RN7SL3, MIR4504, GNPNAT1, GNPNAT1-DT, ENSG00000258503, AL163953.1, LOC101927690, SLC35F4, ARID4A, PSMA3-AS1, TIMM9, KIAA0586, PPM1A, HIF1A-AS3, SYT16, PPP2R5E, ENSG00000261242, AL157997.1,
GPHN, GARIN2, ENSG00000274666, RPL7AP5, ENSG00000258477, RPL12P7, DCAF5, ADAM21, SYNJ2BP, SYNJ2BP-COX16, MAP3K9, MAP3K9-DT, PCNX1, AC004825.2, SIPA1L1-AS1, LOC124903342, RBM25, ENSG00000133961, COQ6, FAM161B, ABCD4, VRTN, EIF2B2, TMED10, AL691403.2,
AF111167.1, ENSG00000289340, FOS, RNA5SP387, ENSG00000280494, ENSG00000243225, ZDHHC22, ENSG00000271656, LINC00911, FLRT2-AS1, CCDC88C, ENSG00000258446, CCDC88C-DT, FBLN5, SERPINA12, AL137786.3, VRK1, AL049833.2, LINC02325, RN7SL714P, CCDC85C, MEG3, ZNF839, AL583810.2, NIPA1,
SNRPN, ENSG00000224078, SCG5-AS1, EMC7, PGBD4, KATNBL1, MEIS2, ENSG00000288808, AC078909.2, SRP14, SRP14-DT, BUB1B, DNAJC17, ZFYVE19, ENSG00000285920, MGA, PLA2G4E, MFAP1, SLC12A1, CTXN2, ENSG00000259235, FBN1, FBN1-DT, GALK2, MIR4716,
SLC27A2, AP4E1, ENSG00000273674, AC090970.1, ARPP19, ENSG00000287500, RAB27A, AC018926.2, CCPG1, PIERCE2, PRTG, AC068726.1, GTF2A2, BNIP2, AC092079.2, ENSG00000240163, ENSG00000259466, TPM1, AC007950.1, USP3, AC007950.2, ENSG00000248415, RNU5A-1, RNU5B-1, DENND4A,
TIPIN, MAP2K1, AC116913.1, ZWILCH, RPL4, LINC02205, ENSG00000235420, SIN3A, ENSG00000246877, LOC101929408, HMG20A, PEAK1, HYKK, TMED3, ENSG00000285974, ENSG00000259404, ENSG00000259609, ENSG00000291062, UBE2Q2P1, LINC00933, ENSG00000285667, ALPK3, ENSG00000279945, ISG20, MFGE8,
MESP1, ZNF710, RCCD1, ENSG00000258384, CHD2, NR2F2, NR2F2-AS1, ENSG00000251209, AC015722.1, FAM169BP, TM2D3, ENSG00000289028, POLR3K, SNRNP25, METTL26, CIAO3, MSRB1, AC004233.3, LOC124903629, DNASE1, TFAP4, PAM16, MGRN1, SEC14L5, AC007223.1,
TMEM114, AC087190.1, ATF7IP2, AC007220.2, TXNDC11, ENSG00000262420, GSPT1, ARL6IP1, AC138811.1, ENSG00000260342, COQ7, COQ7-DT, TMC5-AS1, CCP110, VWA3A, LOC105371129, COG7, LOC124903667, UBFD1, EARS2, NSMCE1, NSMCE1-DT, CLN3, ENSG00000261832, RABEP2,
ENSG00000291188, MAZ, AC009133.4, ZNF785, AC093249.2, PRR14, SRCAP, SRCAP-AS1, ZNF629, STX4, PRSS8, AC026471.4, ENSG00000279666, HDIP1, LINC02192, C16orf78, CNEP1R1, LOC102723323, CHD9NB, RPGRIP1L, FTO, AC007347.1, GNAO1-DT, DOK4, AC018552.3,
KIFC3, LOC124903780, TK2, CKLF, CKLF-CMTM1, ZDHHC1, AC020978.6, ENSG00000279621, COG4, SF3B3, CMTR2, LOC102723786, LOHAN2, PSMD7-DT, WWOX, AC009145.3, CMC2, AC009148.1, ENSG00000289067, LOC101928392, CDH13-AS2, SLC38A8, ENSG00000197912, VPS9D1, ZNF276,
TIMM22, ENSG00000262445, SMG6, SGSM2, ENSG00000280280, P2RX5, ENSG00000262519, MED11, ZNF232, ZNF232-AS1, NUP88, RPAIN, DHX33, ENSG00000262099, GPS2, SHBG, SAT2, ENSG00000288748, ENSG00000288929, VAMP2, ENSG00000266824, BORCS6, RANGRF, ARHGEF15, LOC124903916,
GAS7, AC005548.1, ZNF18, ENSG00000289910, LINC00670, LINC02093, ZNF624, AC098850.2, PEMT, AC020558.1, ENSG00000274836, RPS2P57, MIEF2, SLC5A10, MFAP4, MTCO1P39, MTND2P12, SPECC1, AC004702.1, TMEM11, TMEM11-DT, TNFAIP1, IFT20, RPS7P1, RAB34,
FAM222B, AC024267.5, RPL21P123, SSH2, SNORD63, CPD, AC011840.3, ENSG00000279431, ATAD5, AC138207.1, RN7SL79P, CCL2, RFFL, ENSG00000267554, AP2B1, PIGW, MYO19, SYNRG, AC243585.2, NPEPPSP1, CWC25, MIR4727, PGAP3, ENSG00000265799, MED24,
ENSG00000279199, TOP2A, ENSG00000264488, ENSG00000108516, CNP, RAB5C, ENSG00000267261, ENSG00000267658, RPL21P4, LOC124904138, ENSG00000279602, LINC00910, ENSG00000288909, RNU6-1137P, ARL4D, ETV4, G6PC3, RNU6-131P, NMT1, DCAKD, AC002558.3, CDC27, AC015674.1, UBE2Z, ENSG00000248278,
PHB1, KAT7, PDK2, MBTD1, SCPEP1, MSI2, SRSF1, ENSG00000266086, ENSG00000279069, ENSG00000285930, MTMR4, ENSG00000289147, LOC124904154, MIR4729, CLTC, AC091271.1, VMP1, PTRH2, USP32, METTL2A, MARCHF10-AS1, AC015923.1, ACE, DDX5, CEP95,
ABCA5, RPL38, ENSG00000239607, ENSG00000270993, ENSG00000265342, TRIM47, FBF1, AC068594.1, SEPTIN9, AC111170.1, LINC01987, TMC6, ENSG00000267676, USP36, LINC01979, LOC124904076, CEP131, MIR4740, ACTG1, ENSG00000289182, AC129510.1, LINC01925, ENSG00000264189, MYOM1, ENSG00000177337,
LOC100422274, PTPRM, RALBP1, LOC101927410, GNAL, C18orf15, AP002439.1, LDLRAD4, ROCK1, ABHD3, ENSG00000264289, ENSG00000265758, GATA6-AS1, GATA6, AC018697.1, ENSG00000266184, CHST9, LOC107985126, CDH2-AS1, CDH2, ENSG00000271238, MAPRE2, ZNF24, ZNF396, RMP24,
ENSG00000278986, ATP5F1A, HAUS1, ARK2N, PIAS2, KATNAL2, MIR4527, RPL17-C18orf32, RPL17, SNORD58B, LINC01416, AC009271.1, NEDD4L, AC105105.1, RNU6-567P, ENSG00000267742, AC090409.1, RELCH, PIGN, TMX3, AC026585.1, ENSG00000288828, ENSG00000267628, ENSG00000286296, CTDP1,
CTDP1-DT, AC068473.5, PLPP2, TPGS1, ENSG00000266933, POLR2E, GPX4, CIRBP-AS1, NDUFS7, GAMT, RPS15, AC005256.1, ABHD17A, ZNF554, ZNF57, TLE2, APBA3, NMRK2, TIPE1, MYDGF, DPP9, FEM1A, AC005523.1, ENSG00000267484, NRTN,
SLC25A23, PNPLA6, STXBP2, ZNF317, ENSG00000267490, ENSG00000196605, EIF3G, KRI1, ILF3, ILF3-DT, CARM1, SMARCA4, TRIR, RTBDN-AS1, TRMT1, AC011446.3, DDA1, RPL21P130, CCDC124, ENSG00000273654, UBA52, CILP2, ENSG00000213985, ENSG00000268892, ZNF730,
LINC01224, ZNF254, LINC00662, LINC02987, AC005580.1, LOC124904682, LINC01782, CEBPG, KCTD15, LOC124904701, FXYD7, ENSG00000226510, KMT2B, LIN37, ZNF790, ZNF793, ZNF793-AS1, GMFG, SAMD4B, AC011445.2, PLEKHG2, NUMBL, CCDC97, LOC105372401, TMEM91,
GSK3A, ENSG00000279539, RNU4-60P, ZNF221, ZNF155, ZNF234, ENSG00000289428, CKM, PPP1R13L, POLR1G, ERCC1, RTN2, ENSG00000279407, ARHGAP35, EHD2, SELENOW, SULT2A1, LMTK3, PPP1R15A, DHDH, SNRNP70, SCAF1, PNKP, IL4I1, ATF5,
NUP62, VRK3, ZNF473, SIGLECL1, ZNF649, ZNF613, PPP2R1A, ENSG00000289102, ZNF83, LOC122539214, ZNF888, ENSG00000269646, VN1R6P, ZNF331, PRPF31, TFPT, LENG1, LENG8, ENSG00000267265, RDH13, AC010327.5, AC010327.7, AC020922.4, C19orf85, ZNF524,
FIZ1, ZNF865, ZNF444, ZNF749, ZNF772, ENSG00000268163, ENSG00000268266, ZNF530, ZSCAN18, ERVK3-1, ZNF497, ENSG00000252211, ENSG00000268230, ENSG00000269054, ALKAL2, ENSG00000228643, RPS7, LOC124907726, LINC01810, RNF144A, ID2, ID2-AS1, ENSG00000242136, AC093904.1, YWHAQ,
RRM2, SNORA80B, ENSG00000257135, PDIA6, E2F6, GACAT3, RAD51AP2, ENSG00000234946, NCOA1, AC013267.2, DNMT3A, ASXL2, HADHA, HADHB, CAD, RNA5SP89, LCLAT1, GALNT14, CAPN14, ENSG00000230046, ENSG00000223951, HEATR5B, GPATCH11, ENSG00000290100, CDC42EP3,
CYP1B1, RNU6-951P, ENSG00000213594, ENSG00000288994, ENSG00000235009, DHX57, MORN2, EML4, EML4-AS1, RNU6-137P, EPCAM, FBXO11, LOC100506235, PPP1R21, ENSG00000272663, STON1-GTF2A1L, STON1, CCDC88A, PPP4R3B, ENSG00000233891, REL, REL-DT, SANBR, USP34, USP34-DT,
AC093159.1, ENSG00000288932, LGALSL, ENSG00000223935, SERTAD2, CEP68, RN7SL635P, ENSG00000232046, ETAA1, PLEK, ENSG00000203395, AC016700.3, DYSF, ENSG00000289327, SMYD5, ALMS1, ENSG00000285068, DCTN1, RTKN, TTC31, CCDC142, LOC102724482, TMSB10, ATOH8, IMMT,
AC009309.1, LOC124900517, CD8A, ZNF892, ENSG00000289370, KCNIP3, FAHD2A, CNNM3, ENSG00000289135, MITD1, MRPL30, CHST10, PDCL3, LINC01849, TBC1D8, TBC1D8-AS1, ENSG00000281162, IL1R1, IL33R, IL18R1, AC073987.1, ENSG00000231723, MRPS9-AS1, AC108868.1, ST6GAL2,
AC108463.2, MIR4435-2, LOC102723413, TMEM177, AC140481.2, ENSG00000284659, ENSG00000232474, MGAT5, CCNT2, ENSG00000224043, UBXN4, HNMT, LRP1B, ZEB2-AS1, ENSG00000275372, LYPD6B, LOC105373682, NEB, RPRM, NR4A2, GPD2, ACVR1, DAPL1, CD302, AC009961.4,
RBMS1, LOC100131736, TBR1, AC062022.2, SCN2A, AC011303.1, GALNT3, ABCB11, PPIG, PHOSPHO2, CFAP210, ENSG00000213160, MYO3B, GORASP2, METAP1D, DLX2, DLX2-DT, CIRSR, SCRN3, NRAL, ENSG00000279205, LOC124906145, RNU7-104P, CCDC141, ENSG00000234663,
RNU6-1122P, NUP35, CALCRL, ENSG00000213601, OSGEPL1, OSGEPL1-AS1, HIBCH, STAT1, MYO1B, MYO1B-AS1, LINC01825, AC020719.1, RNU1-133P, NDUFB3, HYCC2, SNORD70B, RN7SL753P, ENSG00000227946, CMKLR2, AC007879.2, RPL9P14, CRYGEP, IDH1-AS1, PIKFYVE, KANSL1L,
AC006994.2, CPS1, LANCL1, LINC01878, ATIC, AC012513.1, LINC01280, ARPC2, MIR375, CFAP65-AS1, GMPPA, AC053503.5, INHA, OBSL1, AC093843.1, MIR5702, IRS1, AC010735.2, SPHKAP, GPR55, DIS3L2, RNU6-107P, SNORC, DGKD, AC013726.1,
UGT1A5, UBE2F, UBE2F-SCLY, AC104841.1, DTYMK, ING5, FAM240C, ENSG00000234282, AL117335.1, PDYN-AS1, SMOX, ADRA1D, LINC00658, LOC124904863, TMX4, ENSG00000229766, AL136460.1, AL049794.2, BFSP1, DSTN, SNX5, MGME1, LINC00237, LOC105372564, AL390037.1,
MIR3193, AL049539.1, ASXL1, DNMT3B, BPIFA1, DYNLRB1, SCAND1, DLGAP4, RPL7AP14, TTI1, RPRD1B, ENSG00000199691, PPP1R16B, HNF4A, YWHAB, AL008725.1, AL031666.3, LOC101927377, ENSG00000289329, ZMYND8, RPL35AP, STAU1, ZNFX1, ENSG00000277830, SNORD12B,
ENSG00000277967, AL161937.1, LINC01275, AL031674.1, ENSG00000235415, ENSG00000236352, MIR4756, PFDN4, LINC01716, STX16, AL117379.1, MYT1, LINC02920, RN7SL163P, ENSG00000287109, EIF4A1P1, LTN1, GRIK1, KRTAP13-5P, ITSN1, CRYZL1, ENSG00000230212, CLDN14-AS1, ENSG00000289221, RNA5SP491,
LINC01700, SH3BGR, LOC124900473, LINC00323, PRDM15, AP001619.1, NDUFV3, ENSG00000289511, CECR3, ENSG00000228045, MIR648, ENSG00000271275, ESS2, UFD1-AS1, C22orf39, TXNRD2, ZNF74, P2RX6, ENSG00000284130, YPEL1, LOC124900476, ENSG00000213707, MN1, C22orf31, KREMEN1,
ENSG00000278292, MTFP1, ENSG00000230866, RFPL2, TOM1, AL008635.1, MTCO2P20, MTCO1P20, C1QTNF6, TRIOBP, CSNK1E, TOMM22, ENSG00000228274, APOBEC3B-AS1, ADSL, SLC25A17, TCF20, AL008636.1, CHKB, CHKB-DT, AC087430.1, AC018814.1, IL5RA, TRNT1, AC034195.1,
MRPS10P2, ITPR1, ITPR1-DT, EGOT, JAGN1, EMC3, ENSG00000291224, ENSG00000276678, RPL32, IQSEC1, MRPS25, MIR3135A, ENSG00000232167, ENSG00000272282, EOMES, AC116035.1, ENSG00000230067, ENTPD3, ENSG00000223797, KIAA1143, KIF15, SACM1L, ENSG00000230530, LRRC2-AS1, SCAP,
ZNF589, RBM5, RBM5-AS1, GNAI2, MIR5787, IFRD2, NPRL2, CYB561D2, ENSG00000272104, DCAF1, PCBP4, PHF7, BAP1, GNL3, PBRM1, CACNA1D, TASOR, IL17RD, RPP14, HTD2, ENSG00000243295, ADAMTS9, AC114401.1, MITF, LOC124909396,
FAM86DP, LINC02018, ABCF2P1, EPHA3, PROS1, LOC105373997, ENSG00000244653, GPR15, ENSG00000184220, TOMM70, LNP1, IMPG2, ENSG00000282978, SENP7, MTND4LP3, MTND3P6, MTCO3P35, MTND6P6, RETNLB, AC063923.2, SLC35A5, ATG3, AC093010.2, GAP43, AC092468.1,
DRG1P2, ENSG00000242816, ENSG00000243276, ADPRH, GPR156, FBXO40, GOLGB1, ENSG00000288868, PDIA5, ENSG00000239523, ENSG00000250174, OSBPL11, TXNRD3, POU5F1P6, TMCC1, ENSG00000228252, CPNE4, TOPBP1, ENSG00000291042, ANAPC13, CEP63, ENSG00000288700, EPHB1, MSL2, NCK1,
NCK1-DT, DZIP1L, CEP70, RNU6-1294P, SLC9A9, ZIC1, AC092958.2, HLTF, HLTF-AS1, ENSG00000278234, ENSG00000289086, ENSG00000239941, MBNL1, MBNL1-AS1, ENSG00000238755, LOC124906350, SYPL1P1, PLCH1, LEKR1, CCNL1, MLF1, MLF1-DT, IQCJ-SCHIP1, LOC124900554, AC026353.1,
HMGN2P26, SKIL, ENSG00000289233, NLGN1, NAALADL2, ENSG00000237978, USP13, AC125613.1, B3GNT5, KLHL6, ABCC5, TMEM41A, TMEM41A-DT, LIPH, LPP, LPP-AS2, MIR28, FGF12-AS2, AC080129.1, HES1, ENSG00000289385, RNF168, ENSG00000232065, RNU6-821P, AL121750.1,
ENSG00000249673, CRMP1, ENSG00000289414, MRFAP1L2, LINC02482, ACOX3, AC105345.1, EVA1CP1, LCORL, KCNIP4, ENSG00000251638, SOD3, SLC34A2, STIM2, STIM2-AS1, AC097716.1, LOC105374409, SMIM14, SMIM14-DT, RHOH, RBM47, PHOX2B, PHOX2B-AS1, LINC00682, TMEM33,
ENSG00000249771, COMMD8, LOC107986277, ATP10D, ENSG00000286294, LRRC66, EXOC1L, CEP135, EXOC1-AS1, AASDH, ENSG00000269921, ENSG00000250376, ENSG00000249686, NPFFR2, ADAMTS3, CDKL2, SDAD1, PCAT4, COPS4, AFF1, ENSG00000284968, NUDT9, DMP1-AS1, PKD2, ENSG00000289034,
LOC105377329, AC097478.2, AC097478.3, AC105445.1, ATOH1, EIF4E, AC019131.1, SLC39A8, TBCK, AIMP1, ZGRF1, LARP7, ANK2, CAMK2D, ENSG00000291201, METTL14, METTL14-DT, TNIP3, SPRY1, LARP1B, PABPC4L, LOC105377438, LOC105377451, MGST2, ENSG00000201533,
ELMOD2, GUSBP5, AC092435.3, MAB21L2, LRBA, AC107074.1, TMEM154, ENSG00000250398, GUCY1A1, AC096736.3, TMEM144, ETFDH, ENSG00000250488, TRIM60, LOC100420386, CBR4, ENSG00000251445, CLCN3, ENSG00000249943, LOC105377543, AGA-DT, ENSG00000251504, ENSG00000289951, ENSG00000249096, AC093824.2,
CFAP97, UFSP2, CFAP96, PDLIM3, FRG1, FRG1-DT, AC122719.3, ADAMTS16-AS1, ENSG00000250619, ENSG00000248537, MARCHF6, MARCHF6-DT, ENSG00000286970, ENSG00000243538, AC106744.1, AC106821.2, RAI14, SKP2, LMBRD2, RNU6-1305P, SLC1A3, PRKAA1, ENSG00000288911, AC008945.2, EMB,
PARP8, ISL1-DT, ISL1, AC022433.1, PELO, ITGA1, AC034238.3, AC034245.1, GPBP1, ENSG00000289152, PLK2, PDE4D, ZSWIM6, ENSG00000288936, IPO11, ENSG00000241991, RNF180, AC010359.3, ENSG00000248846, ENSG00000248803, ENSG00000253801, CENPH, ENSG00000280187, ENSG00000249981, ENSG00000250387,
LINC01332, HEXB, ENC1, HMGCR, AC008897.2, S100Z, JMY, HOMER1, VCAN, MEF2C, AC074132.1, ARRDC3-AS1, FAM81B, GLRX, AC008592.2, AC009126.1, LIX1, ENSG00000250331, RGMB-AS1, SLCO4C1, AC024587.2, MAN2A1, RN7SKP57, ENSG00000224032, SNORA13,
ENSG00000286839, KCNN2, LINCADL, AC113398.2, ZNF608, ENSG00000248752, PHAX, MEGF10, FBN2, ENSG00000290020, LINC02863, RAD50, VDAC1, AC008608.2, NEUROG1, MIR874, SNORA74A, CYSTM1, VTRNA1-1, ENSG00000292256, VTRNA1-3, PCDHAC1, PCDHGC4, FGF1, AC005592.1,
PPP2R2B-IT1, PPP2R2B, JAKMIP2-AS1, JAKMIP2, FBXO38, ENSG00000247199, ENSG00000241907, RPS14, DCTN4, GPX3, ANXA6, AC008641.1, GM2A, GLRA1, LARP1, AC008676.1, THG1L, SLU7, CCNG1, ENSG00000254186, GABRP, ENSG00000253218, SH3PXD2B, LOC101928093, LOC105377730,
ENSG00000289170, RNU6-500P, ENSG00000289731, ZNF346, ZNF354B, RUFY1, AL033381.1, SERPINB1, ENSG00000230438, ENSG00000219375, BLOC1S5, BLOC1S5-TXNDC5, EEF1E1, LOC105374910, ENSG00000265818, ENSG00000285216, ENSG00000285219, PAK1IP1, C6orf52, AL357518.1, MCUR1, ENSG00000285639, ENSG00000282024, ENSG00000235743, MRS2,
KIAA0319, AL133268.4, H3C2, H1-2, H3C8, LOC101928743, LOC105374988, H4C9, ENSG00000290032, H2BC12, H2AC12, H4C11, H2BC16P, H2AC16, ZKSCAN8, ZSCAN23, OR2J3, MRPS18B, PPP1R10, NRM, IER3, HCG27, AL662844.4, DDX39B, DDX39B-AS1,
SNORD84, APOM, BAG6, VARS1, SNORD48, SNHG32, C2-AS1, LINC03219, ENSG00000289559, BRD2, KIFC1, ITPR3, ENSG00000288879, ENSG00000273870, ETV7, SRSF3, CDKN1A, DINOL, PIM1, BTBD9, TREML1, ENSG00000290034, LINC01276, TOMM6, USP49,
PEX39, KLHDC3, MEA1, GTPBP2, EXOSC8P1, ENSG00000164393, RPL27AP7, PTCHD4, AL353138.1, GSTA4, RN7SK, FBXO9, LOC128031835, LRRC1-DT, ENSG00000146147, BMP5, RAB23, PHF3, FAM135A, FAM135A-AS1, NDUFAB1P1, RNU6-411P, RIMS1, CDC50A, TMEM30A-DT,
ENSG00000279659, CYB5R4, ENSG00000280277, ENSG00000289931, MDN1, CASP8AP2, FUT9, FUT9-DT, MMS22L, MIR2113HG, POU3F2, HACE1, ENSG00000271099, LIN28B-AS1, ENSG00000290011, ENSG00000284999, SNX3, ENSG00000286562, ARMC2, ENSG00000286691, ENSG00000287268, REV3L, TRAF3IP2-AS1, FYN, FYN-DT,
Z99289.3, MARCKS, ENSG00000234117, FAM162B, CEP85L, GJA1, RNU2-8P, ENSG00000290064, SERINC1, ENSG00000279114, FABP7, HEY2-AS1, ECHDC1, AL355581.1, EPB41L2, ENSG00000289262, TAAR2, ENSG00000234567, TBPL1, LOC128092253, SLC2A12, MYB, TNFAIP3, CCDC28A, CCDC28A-AS1,
LINC01625, VTA1, NMBR, ENSG00000232618, ENSG00000276680, FBXO30, EPM2A-DT, LATS1, PCMT1, CCT7P1, AKAP12, DCPH1, RMND1, AL078582.2, MTRF1L, IPCEF1, CNKSR3, LOC101928868, ENSG00000288520, U8, AL031773.1, ZDHHC14, AL117344.2, SNX9-AS1, LOC112267969,
PACRG-AS1, AL590302.1, HPAT5, ERMARD, DYNLT2, FAM120B, DLL1, ENSG00000288970, NUDT1, MRM2, ENSG00000286192, LFNG, SDK1, RNF216, EIF2AK1, ZNF853, ENSG00000233108, AC004160.1, THSD7A, TMEM106B, SNORA63, ENSG00000226522, MACC1, GIRGL, SP8,
NUP42, IGF2BP3, AC005100.1, AC005100.2, HOXA2, EVX1, EVX1-AS, LOC128966558, TRPC6P10, GARS1, ENSG00000196295, ITPRID1, KBTBD2, NT5C3A, FLJ20712, DPY19L1, AC007652.1, AC083864.1, ELMO1, TRGV9, CDK13, ENSG00000259826, AC005537.1, POLR2J4, ENSG00000273432,
ENSG00000290872, ENSG00000285536, ENSG00000288798, NIPSNAP2, GUSB, RPL31P38, RNA5SP231, MAGI2, GNAI1, AC003988.1, RN7SL35P, CD36, PCLO, SEMA3A, SLC66A2P1, ANKIB1, KRIT1, ENSG00000285953, ENSG00000289027, PEX1, RBM48, CALCR, GNG11, AC093799.1, ZNF394,
ZKSCAN5, ENSG00000273407, CYP3A137P, ZNF3, MBLAC1, AC073842.2, LAMTOR4, ENSG00000288976, GAL3ST4, STAG3, GPC2, ENSG00000235926, TRIM56, ENSG00000225329, SRPK2, CBLL1, CBLL1-AS1, PNPLA8, LOC105375448, IFRD1, ENSG00000279288, TES, CAV1, ENSG00000224136, ING3,
AC004594.1, ASB15-AS1, WASL, WASL-DT, SPAM1, RPS2P31, AC003975.1, MIR129-1, PRRT4, ENSG00000241102, ENSG00000286722, UBE2H, ENSG00000244036, PODXL, LUC7L2, FMC1, FMC1-LUC7L2, RNU1-58P, DENND11, ENSG00000270200, ENSG00000286171, AC073140.2, RNY1, GHET1, SLC4A2,
LOC128092247, SMARCD3, CRYGN, ENSG00000214106, DNAJB6, ANGPT2, MIR4660, AC022784.2, TNKS, XKR6, AF131215.7, FAM167A, LOC105379242, CTSB, LONRF1, SGCZ, TUSC3, PCM1, C8orf58, AC100861.2, CHMP7, STC1, ADAM28, ENSG00000253535, BNIP3L,
SDAD1P1, LOC100130612, ELP3, ZNF395, HMBOX1, ENSG00000280147, AC131254.2, AC090820.2, WRN, PURG, POFUT3, TTI2, SNORD13, LOC124902062, ENSG00000253610, AC124067.2, ERLIN2, LOC102723701, RAB11FIP1, RNU6-323P, LINC03042, AC069120.1, AC104393.1, SFRP1, POLB,
LINC00293, LINC02947, ENSG00000286878, LINC00251, PDE7A, ENSG00000272192, C8orf34, ENSG00000288966, AC111149.2, ELOC, ENSG00000270866, LINC01109, PKIA, LINC01607, LOC101927040, ENSG00000254014, RMDN1, ENSG00000253553, PARAIL, LOC124906712, AC087439.2, MIR4661, TRIQK, IRF5P1, LINC02906,
AC084346.1, PDP1, MIR378D2HG, RPL34P18, NDUFAF6, AC083836.1, SDC2, LAPTM4B, AP000424.2, AP003469.3, LINC02845, ENSG00000253923, RIMS2, AC025508.1, PKHD1L1, ENSG00000254185, NDUFB9P3, AC022360.2, RAD21, RAD21-AS1, MIR3610, SAMD12, ENSG00000281641, TNFRSF11B, HAS2-AS1,
ZHX2, AC016405.2, ENSG00000272384, AC068228.3, NTAQ1, LINC00964, AC018714.2, POU5F1B, CASC11, MIR1207, PVT1, LOC124900269, ENSG00000253507, ENSG00000258417, CCN4, SLC45A4, ZNF696, FOXH1, ENSG00000255000, DOCK8, DOCK8-AS1, LOC124902108, RNU6-1327P, PUM3, ENSG00000233367,
TTC39B, AL450003.1, BNC2-AS1, CNTLN, RPS6P10, MIR31HG, LINC01241, AL451137.2, LOC730098, AL162231.2, ENSG00000261215, ATOSB, CREB3, TLN1, MIR6853, TRMT10B, SHB, ENSG00000237557, PTAR1, ABHD17B, C9orf85, AL451127.2, TLE4, FRMD3, ENSG00000288903,
ENSG00000219928, CDK20, BX470209.1, AUH, ROR2, SPTLC1, SNORA84, MIR3651, IPPK, SUSD3, MIRLET7F1, MIRLET7A1, ZNF169, LINC02603, ENSG00000224815, MIR2278, AL161729.2, AL354861.3, ENSG00000237212, ENSG00000238251, AL133477.3, ENSG00000227257, ENSG00000289356, LOC105376174, ERP44,
INVS, AL451140.1, LOC340512, TMEM245, RPS21P5, LPAR1, DNAJC25, DNAJC25-GNG10, LRRC37A5P, TNC, TRIM32, AL157829.1, DENND1A, MIR181A2HG, ZNF79, FPGS, AL360268.2, PTGES2, PHYHD1, MIGA2, ENSG00000204055, LINC01503, UBE2V1P4, AL157938.4, PRRC2B,
REXO4, CACFD1, NALT1, PLCXD1, AL732314.4, TBL1X, MID1, LOC105373133, EGFL6, GPM6B, CLTRN, LOC124905268, SYAP1, NHS, AL928596.1, MAGEB3, TAB3, ENSG00000273704, MAGEB16, EFHC2, JADE3, ZNF81, PIM2, OTUD5, RNU6-722P,
ENSG00000288908, CLCN5, MAGED1, ENSG00000232951, ENSG00000237528, RPL7AP71, ENSG00000276929, MTCO1P52, ENSG00000231947, KLF8, HEPH, OGT, MIR325HG, P2RY10, BRWD3, LOC124905202, RPS6KA6, ENSG00000289479, DIAPH2-AS1, TCEAL8, TCEAL9, ENSG00000224031, TBC1D8B, ENSG00000289923, COL4A6,
TMEM164, SNORD96B, FCF1P4, SERTM2, AMOT, ENSG00000288595, PHF5AP4, DANT2, LINC03098, MIR3672, ENSG00000280223, MBNL3, CCDC160, ENSG00000235813, Z96074.1, MCF2, SLITRK4, ENSG00000270709, TMSB4Y, ENSG00000290853, ENSG00000241859
